GO term: positive regulation of protein binding
Species: Rattus norvegicus
Database: Gene Ontology annotations
Description: Any process that activates or increases the frequency, rate or extent of protein binding.
Identifier: GO:0032092
Synonyms: up regulation of protein binding; up-regulation of protein binding; upregulation of protein binding
Parent terms: is a regulation of protein binding; is a positive regulation of binding
Aspect: biological process
Evidence codes: IMP mutant phenotype; ISS sequence or structural similarity

Genes annotated directly (3):
- Gsk3b (glycogen synthase kinase 3 beta): involved in, ISS
- Ngf (nerve growth factor): involved in, IMP PMID:20605787
- Rapgef2 (Rap guanine nucleotide exchange factor 2): involved in, ISS
